Organism: Schizosaccharomyces pombe
Source: PomBase single-locus phenotype annotations

Genes whose perturbation gives this phenotype (2):
- ark1 (aurora kinase): ark1-as3 (amino_acid_mutation, Not assayed or wild type, microscopy) PMID:25778919
- rap1 (telomere-binding protein Rap1): rap1delta (deletion, microscopy) PMID:25778919

Phenotype: increased telomere clustering and tethering at nuclear periphery during mitotic metaphase
A cellular process phenotype observed in the vegetative growth phase of the life cycle in which telomere clustering and tethering at the nuclear periphery is increased during mitotic metaphase.
Identifier: FYPO:0006267
Synonyms: decreased mitotic telomere dispersion during metaphase; increased telomere clustering and tethering at nuclear periphery during metaphase of mitotic cell cycle; increased telomere clustering and tethering at nuclear periphery during mitotic metaphase during vegetative growth
Parent terms: is a abnormal cellular process during vegetative growth; is a abnormal telomere localization to nuclear periphery
